positive regulation of nucleotide-binding oligomerization domain containing 2 signaling pathway
Homo sapiens, Gene Ontology annotations

Any process that activates or increases the frequency, rate, or extent of the nucleotide-binding oligomerization domain containing 2 (NOD2) pathway.

Identifier: GO:0070434
Synonyms: positive regulation of NOD2 signaling pathway; positive regulation of nucleotide-binding oligomerization domain containing 2 signalling pathway
Parent terms: is a positive regulation of nucleotide-binding domain, leucine rich repeat containing receptor signaling pathway; is a regulation of nucleotide-binding oligomerization domain containing 2 signaling pathway
Regulates: positively regulates nucleotide-binding oligomerization domain containing 2 signaling pathway
Aspect: biological process
Evidence codes: IDA direct assay; IEA electronic annotation; IMP mutant phenotype; ISS sequence or structural similarity

Genes annotated directly (5):
- HSPA1A (heat shock protein family A (Hsp70) member 1A): involved in, IMP PMID:24790089; IEA
- HSPA1B (heat shock protein family A (Hsp70) member 1B): involved in, IMP PMID:24790089; IEA
- NAGK (N-acetylglucosamine kinase): involved in, IDA PMID:36002575; IEA
- SLC15A3 (solute carrier family 15 member 3): involved in, ISS; IEA
- SLC15A4 (solute carrier family 15 member 4): involved in, ISS; IEA
